Set: interstitial matrix
Species: Homo sapiens
Database: Harmonizome dataset COMPARTMENTS Text-mining Protein Localization Evidence Scores
Description: A type of extracellular matrix found in interstitial connective tissue, characterized by the presence of fibronectins, proteoglycans, and types I, III, V, VI, VII and XII collagens. (Gene Ontology, GO_0005614)
Set type: cellular component
Association: protein-cellular component associations from automated text-mining of biomedical literature
Measurement: association by text-mining

Genes (66):
- FN1 (fibronectin 1)
- COL6A6 (collagen type VI alpha 6 chain)
- ALB (albumin)
- TGFB1 (transforming growth factor beta 1)
- NID1 (nidogen 1)
- MMP2 (matrix metallopeptidase 2)
- TNC (tenascin C)
- MMP1 (matrix metallopeptidase 1)
- HAS2 (hyaluronan synthase 2)
- SOD3 (superoxide dismutase 3)
- SEBOX (SEBOX homeobox)
- MMP9 (matrix metallopeptidase 9)
- LAMB2 (laminin subunit beta 2)
- CD44 (CD44 molecule (IN blood group))
- MLEC (malectin)
- SDC1 (syndecan 1)
- MMP14 (matrix metallopeptidase 14)
- VCAN (versican)
- SH3PXD2B (SH3 and PX domains 2B)
- LTBP3 (latent transforming growth factor beta binding protein 3)
- TIMP2 (TIMP metallopeptidase inhibitor 2)
- SULF1 (sulfatase 1)
- LTBP2 (latent transforming growth factor beta binding protein 2)
- TIMP1 (TIMP metallopeptidase inhibitor 1)
- PLG (plasminogen)
- HYAL1 (hyaluronidase 1)
- PDGFD (platelet derived growth factor D)
- SERPINE1 (serpin family E member 1)
- COL14A1 (collagen type XIV alpha 1 chain)
- ADAMTS1 (ADAM metallopeptidase with thrombospondin type 1 motif 1)
- APLNR (apelin receptor)
- UROD (uroporphyrinogen decarboxylase)
- KRTAP11-1 (keratin associated protein 11-1)
- COL6A2 (collagen type VI alpha 2 chain)
- CDH1 (cadherin 1)
- MMP13 (matrix metallopeptidase 13)
- LAMA5 (laminin subunit alpha 5)
- ACE (angiotensin I converting enzyme)
- HYAL2 (hyaluronidase 2)
- ELN (elastin)
- BDKRB1 (bradykinin receptor B1)
- COL6A3 (collagen type VI alpha 3 chain)
- CTSL (cathepsin L)
- CTSS (cathepsin S)
- FBLN1 (fibulin 1)
- FBLN2 (fibulin 2)
- FBN1 (fibrillin 1)
- PLAU (plasminogen activator, urokinase)
- CTSG (cathepsin G)
- REN (renin)
- FLT1 (fms related receptor tyrosine kinase 1)
- FGF2 (fibroblast growth factor 2)
- ANOS1 (anosmin 1)
- SERPINA2 (serpin family A member 2 (gene/pseudogene))
- THY1 (Thy-1 cell surface antigen)
- AMBP (alpha-1-microglobulin/bikunin precursor)
- ILK (integrin linked kinase)
- ANGPTL4 (angiopoietin like 4)
- CALCOCO2 (calcium binding and coiled-coil domain 2)
- SLC3A2 (solute carrier family 3 member 2)
- VWF (von Willebrand factor)
- COL6A1 (collagen type VI alpha 1 chain)
- ABCA3 (ATP binding cassette subfamily A member 3)
- HSPG2 (heparan sulfate proteoglycan 2)
- RDH11 (retinol dehydrogenase 11)
- TWIST1 (twist family bHLH transcription factor 1)
